GO term: glycolipid metabolic process
Species: Dictyostelium discoideum
Database: Gene Ontology annotations
Description: The chemical reactions and pathways involving glycolipids, a class of 1,2-di-O-acylglycerols joined at oxygen 3 by a glycosidic linkage to a carbohydrate part (usually a mono-, di- or tri-saccharide). Some substances classified as bacterial glycolipids have the sugar group acylated by one or more fatty acids and the glycerol group may be absent.
Identifier: GO:0006664
Synonyms: glycolipid metabolism
Parent terms: is a liposaccharide metabolic process
Child terms with annotated genes: GPI anchor metabolic process (26); glycosphingolipid metabolic process (1); glycolipid biosynthetic process (28)
Aspect: biological process
Evidence codes: IEA electronic annotation

Genes annotated directly (1):
- dgtB (dolichol-phosphate-mannose synthase): involved in, IEA

Further genes annotated to more specific terms (27):
- DDB_G0269560 (hypothetical protein)
- DDB_G0272006 (hypothetical protein)
- DDB_G0275039 (hypothetical protein)
- DDB_G0276251 (transmembrane protein)
- DDB_G0279279 (hypothetical protein)
- DDB_G0280891 (phosphatidylinositol glycan, class V)
- DDB_G0282011 (GPI transamidase subunit PIG-U family protein)
- DDB_G0288293 (transmembrane protein)
- DDB_G0290221 (hypothetical protein)
- dpm2-1 (dolichyl-phosphate mannosyltransferase 2 regulatory subunit)
- dpm2-2 (dolichyl-phosphate mannosyltransferase 2 regulatory subunit)
- pigA (GlcNAc transferase)
- pigB (dolichyl-phosphate-mannose alpha-1,6-mannosyltransferase)
- pigC (GlcNAc transferase)
- pigF (phosphatidylinositol glycan, class F)
- pigH (phosphatidylinositol glycan, class H)
- pigK (phosphatidylinositol glycan, class K)
- pigL (phosphatidylinositol glycan, class L)
- pigM (DXD motif-containing protein)
- pigN (phosphatidylinositol glycan, class N)
- pigO (phosphatidylinositol glycan, class O)
- pigQ (phosphatidylinositol N-acetylglucosaminyltransferase subunit Q)
- pigS (phosphatidylinositol glycan, class S)
- pigW (phosphatidylinositol glycan, class W)
- pigX (phosphatidylinositol glycan, class X)
- pspA (cell surface glycoprotein PsA precursor)
- smp3 (hypothetical protein)
